proton-transporting two-sector atpase complex
Homo sapiens, Harmonizome dataset GO Cellular Component Annotations 2015

A large protein complex that catalyzes the synthesis or hydrolysis of ATP by a rotational mechanism, coupled to the transport of protons across a membrane. The complex comprises a membrane sector (F0, V0, or A0) that carries out proton transport and a cytoplasmic compartment sector (F1, V1, or A1) that catalyzes ATP synthesis or hydrolysis. Two major types have been characterized: V-type ATPases couple ATP hydrolysis to the transport of protons across a concentration gradient, whereas F-type ATPases, also known as ATP synthases, normally run in the reverse direction to utilize energy from a proton concentration or electrochemical gradient to synthesize ATP. A third type, A-type ATPases have been found in archaea, and are closely related to eukaryotic V-type ATPases but are reversible. (Gene Ontology, GO_0016469)

Link: http://amigo.geneontology.org/amigo/term/GO:0016469
Set type: cellular component

Genes (37):
ATP5F1A ATP5F1B ATP5F1C ATP5F1D ATP5F1E ATP5IF1 ATP5MC1 ATP5MC2 ATP5MC3 ATP5ME ATP5MF ATP5MG ATP5MJ ATP5MK ATP5PB ATP5PD ATP5PF ATP5PO ATP6AP1 ATP6V0A1 ATP6V0A2 ATP6V0A4 ATP6V0D1 ATP6V0D2 ATP6V1A
ATP6V1B1 ATP6V1C1 ATP6V1D ATP6V1E1 ATP6V1F ATP6V1G1 ATP6V1G2 ATP6V1G3 MT-ATP6 MT-ATP8 PPIF TCIRG1
